adrenal chromaffin cell differentiation
Homo sapiens, Gene Ontology annotations

The process in which a relatively unspecialized cell acquires specialized structural and/or functional features of an adrenal chromaffin cell. An adrenal chromaffin cell is a neuroendocrine cell that stores epinephrine secretory vesicles.

Identifier: GO:0061104
Parent terms: is a glandular epithelial cell differentiation; is a neuroendocrine cell differentiation; part of adrenal gland development
Aspect: biological process
Evidence codes: IEA electronic annotation; ISS sequence or structural similarity

Genes annotated directly (1):
- INSM1 (INSM transcriptional repressor 1): involved in, ISS; IEA
